# Metabolic Alkalosis

Organism: Homo sapiens
Source: Enrichr library GeDiPNet 2023
Set type: genes associated with a disease
Resource: http://gedipnet.bicnirrh.res.in/

Genes (12):
- CACNA1D (calcium voltage-gated channel subunit alpha1 D)
- CLCN2 (chloride voltage-gated channel 2)
- CLCNKB (chloride voltage-gated channel Kb)
- HSD11B2 (hydroxysteroid 11-beta dehydrogenase 2)
- KCNJ5 (potassium inwardly rectifying channel subfamily J member 5)
- NARS2 (asparaginyl-tRNA synthetase 2, mitochondrial)
- NR3C1 (nuclear receptor subfamily 3 group C member 1)
- SCNN1A (sodium channel epithelial 1 subunit alpha)
- SCNN1B (sodium channel epithelial 1 subunit beta)
- SCNN1G (sodium channel epithelial 1 subunit gamma)
- SLC12A3 (solute carrier family 12 member 3)
- SLC26A3 (solute carrier family 26 member 3)
